Organism: Rattus norvegicus
Source: SMPDB, Enrichment Map gene sets
Note: members projected from human orthologs

Genes (1):
Egfr

Pathway: Gefitinib Action Pathway
Identifier: SMP0000473
